Gene set: kn-93 CTD 00002783
Species: Homo sapiens
Database: Enrichr library DSigDB
Set type: genes related to a drug: targets, kinase assay hits, perturbation signatures and literature links
Resource: http://tanlab.ucdenver.edu/DSigDB/DSigDBv1.0/

Genes (19):
ABCB1, AHR, AHRR, CAMK1, CCL1, CCND1, CXCL8, CYP11B2, CYP1A1, CYP1B1, FOXO3, HIF1A, IL1B, ITGB7, MAPK1, MAPK3, RB1, STK33, TDP1
